# cardiac left ventricle morphogenesis

Organism: Bos taurus
Source: Gene Ontology annotations
Aspect: biological process
Evidence codes: IEA electronic annotation

The process in which the left cardiac ventricle is generated and organized.

Genes annotated directly (3):
- CPE (carboxypeptidase E): involved in, IEA
- FOXF1 (forkhead box F1): involved in, IEA
- NOTCH1 (notch receptor 1): involved in, IEA

Further genes annotated to more specific terms (2):
- EDNRA (endothelin receptor type A)
- HAND1 (heart and neural crest derivatives expressed 1)

Identifier: GO:0003214
Parent terms: is a cardiac ventricle morphogenesis
Child terms with annotated genes: cardiac left ventricle formation (1); left ventricular cardiac muscle tissue morphogenesis (1)
